# regulation of release of sequestered calcium ion into cytosol by sarcoplasmic reticulum

Organism: Mus musculus
Source: Gene Ontology annotations
Aspect: biological process
Evidence codes: IBA biological aspect of ancestor; IDA direct assay; IEA electronic annotation; IMP mutant phenotype; ISO sequence orthology

Any process that modulates the rate, frequency or extent of release of sequestered calcium ion into cytosol by the sarcoplasmic reticulum, the process in which the release of sequestered calcium ion by sarcoplasmic reticulum into cytosol occurs via calcium release channels.

Genes annotated directly (17):
- Akap6 (A kinase anchor protein 6): involved in, IBA; ISO
- Calm1 (calmodulin 1): involved in, IBA; IEA; ISO
- Calm2 (calmodulin 2): involved in, IBA; IEA; ISO
- Calm3 (calmodulin 3): involved in, IBA; IEA; ISO
- Calml3 (calmodulin-like 3): involved in, IBA
- Camk2d (calcium/calmodulin-dependent protein kinase II, delta): involved in, ISO
- Casq1 (calsequestrin 1): acts upstream of or within, IDA PMID:12419813; IMP (regulates release of sequestered calcium ion into cytosol by sarcoplasmic reticulum) PMID:17627988 | involved in, IEA
- Casq2 (calsequestrin 2): involved in, IMP PMID:16932808; IEA
- Chd7 (chromodomain helicase DNA binding protein 7): acts upstream of or within, IMP (regulates release of sequestered calcium ion into cytosol by sarcoplasmic reticulum) PMID:26102480
- Dhrs7c (dehydrogenase/reductase 7C): acts upstream of or within, IDA PMID:21995425 | involved in, IDA PMID:21995425
- Dmd (dystrophin, muscular dystrophy): involved in, IMP (occurs in cardiac muscle cell) PMID:20080623; IMP (occurs in cardiac muscle cell) PMID:23263329
- Fkbp1b (FK506 binding protein 1b): acts upstream of or within, IMP PMID:14592808; IMP PMID:16672364; IMP (regulates release of sequestered calcium ion into cytosol by sarcoplasmic reticulum) PMID:19578067 | involved in, IEA; ISO
- Mettl21c (methyltransferase 21C, AARS1 lysine): acts upstream of or within, IMP PMID:24677265
- Nol3 (nucleolar protein 3 (apoptosis repressor with CARD domain)): involved in, ISO
- Pde4d (phosphodiesterase 4D, cAMP specific): involved in, IMP (occurs in heart) PMID:16213210
- Pln (phospholamban): acts upstream of or within, IMP (regulates release of sequestered calcium ion into cytosol by sarcoplasmic reticulum) PMID:9118481
- Trdn (triadin): involved in, IBA; ISO

Genes annotated directly: involved in, IEA; ISO (4):
- Gstm7 (glutathione S-transferase, mu 7)
- Sri (sorcin)
- Gsto1 (glutathione S-transferase omega 1)
- Hrc (histidine rich calcium binding protein)

Further genes annotated to more specific terms (7):
Fkbp1a, Cacna1c, Ryr2, Tmem38a, Tmem38b, Slc8a1, Ank2

Identifier: GO:0010880
Parent terms: is a regulation of release of sequestered calcium ion into cytosol
Regulates: regulates release of sequestered calcium ion into cytosol by sarcoplasmic reticulum
Child terms with annotated genes: regulation of cardiac muscle contraction by regulation of the release of sequestered calcium ion (16); regulation of skeletal muscle contraction by regulation of release of sequestered calcium ion (4)
